negative regulation of non-motile cilium assembly
Rattus norvegicus, Gene Ontology annotations

Any process that stops, prevents or reduces the frequency, rate or extent of non-motile cilium assembly.

Identifier: GO:1902856
Parent terms: is a negative regulation of cilium assembly; is a regulation of non-motile cilium assembly
Regulates: negatively regulates non-motile cilium assembly
Aspect: biological process
Evidence codes: IMP mutant phenotype; ISO sequence orthology

Genes annotated directly (3):
- Dnm2 (dynamin 2): involved in, IMP PMID:23994472
- Mak (male germ cell-associated kinase): acts upstream of or within, ISO
- Map4 (microtubule-associated protein 4): involved in, ISO
